# Sulfocysteinuria

Organism: Homo sapiens
Source: Human Phenotype Ontology gene annotations

A increased concentration of sulfocysteine in the urine.

Genes with this phenotype in their diseases (2):
- SUOX (sulfite oxidase): isolated sulfite oxidase deficiency (OMIM:272300, 1/1)
- MOCS3 (molybdenum cofactor synthesis 3): Molybdenum cofactor deficiency, type B2 (OMIM:621373, 1/1)

Identifier: HP:0032350
Parent terms: is a Increased proteinogenic amino acid level in urine
